# negative regulation of epithelial cell proliferation

Organism: Homo sapiens
Source: Harmonizome dataset GO Biological Process Annotations 2025
Set type: biological process
Association: gene-biological process associations from curated gene annotations
Measurement: association by literature curation

Any process that stops, prevents or reduces the rate or extent of epithelial cell proliferation. (Gene Ontology, GO_0050680)

Genes (74):
- AIMP1 (aminoacyl tRNA synthetase complex interacting multifunctional protein 1)
- ALOX5 (arachidonate 5-lipoxygenase)
- APOE (apolipoprotein E)
- APOH (apolipoprotein H)
- AQP11 (aquaporin 11)
- ATOH8 (atonal bHLH transcription factor 8)
- ATP5F1A (ATP synthase F1 subunit alpha)
- ATP5IF1 (ATP synthase inhibitory factor subunit 1)
- B2M (beta-2-microglobulin)
- BRCA2 (BRCA2 DNA repair associated)
- CASK (calcium/calmodulin dependent serine protein kinase)
- CAV1 (caveolin 1)
- CAV2 (caveolin 2)
- CDC73 (cell division cycle 73)
- CDK6 (cyclin dependent kinase 6)
- CDKN1B (cyclin dependent kinase inhibitor 1B)
- CDKN1C (cyclin dependent kinase inhibitor 1C)
- CDKN2B (cyclin dependent kinase inhibitor 2B)
- CEACAM1 (CEA cell adhesion molecule 1)
- CNMD (chondromodulin)
- CXCR3 (C-X-C motif chemokine receptor 3)
- DAB2IP (DAB2 interacting protein)
- DUSP10 (dual specificity phosphatase 10)
- ENG (endoglin)
- EPPK1 (epiplakin 1)
- EREG (epiregulin)
- FBXW7 (F-box and WD repeat domain containing 7)
- FGFR2 (fibroblast growth factor receptor 2)
- GATA3 (GATA binding protein 3)
- GATA6 (GATA binding protein 6)
- GDF2 (growth differentiation factor 2)
- GDF5 (growth differentiation factor 5)
- GHRL (ghrelin and obestatin prepropeptide)
- HPN (hepsin)
- IL26 (interleukin 26)
- KLF9 (KLF transcription factor 9)
- KRIT1 (KRIT1 ankyrin repeat containing)
- KRT4 (keratin 4)
- MAGED1 (MAGE family member D1)
- MARVELD3 (MARVEL domain containing 3)
- MBD4 (methyl-CpG binding domain 4, DNA glycosylase)
- MCC (MCC regulator of Wnt signaling pathway)
- MTSS1 (MTSS I-BAR domain containing 1)
- NF1 (neurofibromin 1)
- NFIB (nuclear factor I B)
- NKX3-1 (NK3 homeobox 1)
- NLRC3 (NLR family CARD domain containing 3)
- NR2F2 (nuclear receptor subfamily 2 group F member 2)
- NUPR1 (nuclear protein 1, transcriptional regulator)
- PEX2 (peroxisomal biogenesis factor 2)
- PRL (prolactin)
- PTPRK (protein tyrosine phosphatase receptor type K)
- PTPRM (protein tyrosine phosphatase receptor type M)
- RCAN1 (regulator of calcineurin 1)
- RGCC (regulator of cell cycle)
- ROBO1 (roundabout guidance receptor 1)
- RUNX3 (RUNX family transcription factor 3)
- SCG2 (secretogranin II)
- SFRP1 (secreted frizzled related protein 1)
- SFRP2 (secreted frizzled related protein 2)
- SNAI2 (snail family transcriptional repressor 2)
- SOX9 (SRY-box transcription factor 9)
- SPARC (secreted protein acidic and cysteine rich)
- STAT1 (signal transducer and activator of transcription 1)
- SULF1 (sulfatase 1)
- SYNJ2BP (synaptojanin 2 binding protein)
- TGFB1 (transforming growth factor beta 1)
- TGFB2 (transforming growth factor beta 2)
- TGFBR3 (transforming growth factor beta receptor 3)
- THBS1 (thrombospondin 1)
- TINF2 (TERF1 interacting nuclear factor 2)
- TNMD (tenomodulin)
- VASH1 (vasohibin 1)
- VDR (vitamin D receptor)

Link: http://amigo.geneontology.org/amigo/term/GO:0050680
